Organism: Rattus norvegicus
Source: MSigDB C2, Enrichment Map gene sets
Note: members projected from human orthologs

Genes (33):
Pdpk1, Grb2, Pik3r1, Sfn, Gab1, Egr1, Camk2a, Gsk3b, Ywhab, Hras, Ntrk1, Bad, Camk4, Ywhah, Shc1, Sos1, Ccnd1, Ywhae, Creb1, Ywhaz, Epb41l1, Ngf, Ywhag, Kras, Stat5a,
Foxo3, Akt1, Trpv1, Plcg1, Trpc3, Prkcd, Nras, Src

Pathway: PID_PI3K_PLC_TRK_PATHWAY
